# potassium ion transmembrane transport

Organism: Schizosaccharomyces pombe
Source: Gene Ontology annotations
Aspect: biological process
Evidence codes: IBA biological aspect of ancestor; IEA electronic annotation; IGI genetic interaction; ISM sequence model; ISO sequence orthology; ISS sequence or structural similarity

A process in which a potassium ion is transported from one side of a membrane to the other.

Genes annotated directly (7):
- kha1 (potassium ion/proton antiporter Kha1): involved in, ISS
- trk2 (plasma membrane potassium ion transmembrane transporter Trk2): involved in, IEA
- vhc1 (vacuolar membrane cation-chloride cotransporter Vhc1): involved in, IBA
- SPOM_SPAC15A10.06 (CPA1 sodium ion/proton antiporter): involved in, IBA
- trk1 (plasma membrane potassium ion transmembrane transporter Trk1): involved in, IGI with SGD:S000003665 PMID:9090842; IEA
- osr2 (potassium channel subunit): involved in, ISM
- SPOM_SPAC977.14C (aldo-keto reductase family protein): involved in, ISO

Further genes annotated to more specific terms (2):
cta3 SPOM_SPAC23H3.12C

Identifier: GO:0071805
Synonyms: potassium ion membrane transport
Parent terms: is a potassium ion transport; is a monoatomic cation transmembrane transport
Child terms with annotated genes: potassium ion export across plasma membrane (1); mitochondrial potassium ion transmembrane transport (1); potassium ion import across plasma membrane (2)
